Relations of Homo sapiens ENTPD3 in curated interaction databases, through Pathway Commons

ENTPD3 interacts with ARL13B (IntAct/BioGRID) [PMID 32296183]; CREB3L1 (IntAct/BioGRID) [PMID 32296183]; ERGIC3 (IntAct/BioGRID) [PMID 32296183]; FAM209A (IntAct/BioGRID) [PMID 32296183]; FNDC9 (IntAct/BioGRID) [PMID 32296183]; GGT6 (IntAct/BioGRID) [PMID 32296183]; GPA33 (IntAct/BioGRID) [PMID 32296183]; IFNGR2 (IntAct/BioGRID) [PMID 32296183]; LEUTX (IntAct/BioGRID) [PMID 32296183]; LHFPL5 (IntAct/BioGRID) [PMID 32296183]; LMNA (BioGRID) [PMID 24623722]; MUC1 (IntAct/BioGRID) [PMID 32296183]; PTPN5 (IntAct/BioGRID) [PMID 32296183]; STX2 (IntAct/BioGRID) [PMID 32296183]; SYNE4 (IntAct/BioGRID) [PMID 25416956]; TMEM106A (IntAct/BioGRID) [PMID 32296183].